Subcutaneous Nodule
Homo sapiens, Harmonizome dataset DisGeNET Gene-Phenotype Associations

Slightly elevated lesions on or in the skin with a diameter of over 5 mm. (Human Phenotype Ontology, HP_0001482)

Link: https://www.disgenet.org/browser/0/1/0/C0151811
Set type: phenotype
Association: gene-phenotype associations curated from genetic association studies
Measurement: genetic association by data aggregation from genome-wide association and other genetic association studies

Genes (79):
- UBAC2 (UBA domain containing 2)
- APC (APC regulator of Wnt signaling pathway)
- SALL1 (spalt like transcription factor 1)
- LEMD3 (LEM domain containing 3)
- SDHB (succinate dehydrogenase complex iron sulfur subunit B)
- BRAF (B-Raf proto-oncogene, serine/threonine kinase)
- MLX (MAX dimerization protein MLX)
- TLR4 (toll like receptor 4)
- MMP14 (matrix metallopeptidase 14)
- C4A (complement C4A (Chido/Rodgers blood group))
- PIK3CA (phosphatidylinositol-4,5-bisphosphate 3-kinase catalytic subunit alpha)
- KIT (KIT proto-oncogene, receptor tyrosine kinase)
- MC1R (melanocortin 1 receptor)
- FERMT3 (FERM domain containing kindlin 3)
- TEK (TEK receptor tyrosine kinase)
- FGFR2 (fibroblast growth factor receptor 2)
- COL1A1 (collagen type I alpha 1 chain)
- SEC23B (SEC23 homolog B, COPII component)
- PSMB8 (proteasome 20S subunit beta 8)
- ERAP1 (endoplasmic reticulum aminopeptidase 1)
- KLRC4 (killer cell lectin like receptor C4)
- HMGA2 (high mobility group AT-hook 2)
- STAT4 (signal transducer and activator of transcription 4)
- SDHC (succinate dehydrogenase complex subunit C)
- KRAS (KRas proto-oncogene, GTPase)
- RAF1 (Raf-1 proto-oncogene, serine/threonine kinase)
- TNFRSF11B (TNF receptor superfamily member 11b)
- FAS (Fas cell surface death receptor)
- TSC2 (TSC complex subunit 2)
- BTNL2 (butyrophilin like 2)
- CCR1 (C-C motif chemokine receptor 1)
- SDHD (succinate dehydrogenase complex subunit D)
- ABCC6 (ATP binding cassette subfamily C member 6)
- PORCN (porcupine O-acyltransferase)
- IL23R (interleukin 23 receptor)
- ACVR1 (activin A receptor type 1)
- KLLN (killin, p53 regulated DNA replication inhibitor)
- DDIT3 (DNA damage inducible transcript 3)
- MEFV (MEFV innate immunity regulator, pyrin)
- DACT1 (dishevelled binding antagonist of beta catenin 1)
- FBN1 (fibrillin 1)
- IDH1 (isocitrate dehydrogenase (NADP(+)) 1)
- NAGA (alpha-N-acetylgalactosaminidase)
- MDM2 (MDM2 proto-oncogene)
- PDGFB (platelet derived growth factor subunit B)
- FUS (FUS DNA/RNA binding protein)
- KIF11 (kinesin family member 11)
- IL12A (interleukin 12A)
- NRAS (NRAS proto-oncogene, GTPase)
- INSR (insulin receptor)
- PDGFRB (platelet derived growth factor receptor beta)
- PTPN11 (protein tyrosine phosphatase non-receptor type 11)
- TNFRSF11A (TNF receptor superfamily member 11a)
- AKT1 (AKT serine/threonine kinase 1)
- PTH1R (parathyroid hormone 1 receptor)
- TSC1 (TSC complex subunit 1)
- ECM1 (extracellular matrix protein 1)
- IFNG (interferon gamma)
- OCRL (OCRL inositol polyphosphate-5-phosphatase)
- COL3A1 (collagen type III alpha 1 chain)
- IL12B (interleukin 12B)
- NOTCH3 (notch receptor 3)
- GLA (galactosidase alpha)
- FGFR1 (fibroblast growth factor receptor 1)
- CDK4 (cyclin dependent kinase 4)
- ANTXR2 (ANTXR cell adhesion molecule 2)
- IDH2 (isocitrate dehydrogenase (NADP(+)) 2)
- ENPP1 (ectonucleotide pyrophosphatase/phosphodiesterase 1)
- HLA-B (major histocompatibility complex, class I, B)
- IL10 (interleukin 10)
- MMP2 (matrix metallopeptidase 2)
- GNAS (GNAS complex locus)
- HLA-DRB1 (major histocompatibility complex, class II, DR beta 1)
- NF2 (NF2, moesin-ezrin-radixin like (MERLIN) tumor suppressor)
- GJB2 (gap junction protein beta 2)
- PTEN (phosphatase and tensin homolog)
- CTNNB1 (catenin beta 1)
- CYLD (CYLD lysine 63 deubiquitinase)
- APOE (apolipoprotein E)
